Set: GOBP_INTRACELLULAR_PROTEIN_TRANSPORT
Species: Homo sapiens
Database: MSigDB 2026.2.Hs, GO biological process
Description: intracellular protein transport
Exact source: GO:0006886

Members (594):
ABCA12, ACD, ADAR, AKAP5, AKIRIN2, AKT1, AKTIP, ALDH7A1, ANKLE1, ANP32B, AP1B1, AP1G1, AP1G2, AP1M1, AP1M2, AP1S1, AP1S2, AP1S3, AP2A1, AP2A2, AP2B1, AP2M1, AP2S1, AP3B1, AP3B2,
AP3D1, AP3M1, AP3M2, AP3S1, AP3S2, AP4B1, AP4E1, AP4M1, APBA1, APOD, APPBP2, APPL1, APPL2, ARCN1, ARF1, ARF3, ARF4, ARF5, ARF6, ARFGAP3, ARFIP1, ARFIP2, ARFRP1, ARHGAP44, ARHGEF2,
ARL1, ARL11, ARL14, ARL17B, ARL4A, ARL4C, ARL4D, ARL5A, ARL5B, ARL5C, ARL6, ASF1A, ASF1B, ASPH, ASPSCR1, ATF2, ATG14, ATP13A2, ATP1B1, ATP6AP1, B3GAT3, BAG3, BARD1, BCAP29, BCAP31,
BCL3, BECN1, BLOC1S2, BLOC1S6, BMP4, C17orf75, C2CD5, CABP1, CALR, CAMK1, CAMSAP3, CBLB, CCHCR1, CD24, CD36, CD74, CDH1, CDK1, CDKN2A, CEP131, CEP290, CFL1, CHM, CHML, CHP1,
CHP2, CHRM1, CLIP3, CLTA, CLTB, CLTC, CLTCL1, CLU, COG3, COG7, COPA, COPB1, COPB2, COPG1, COPG2, COPZ1, COPZ2, CSE1L, CTSA, CTTN, DESI1, DLG2, DMAP1, DNAJC15, DNAJC19,
DNAJC27, DNLZ, E2F3, ECT2, EFCAB7, EGR2, EHD1, EIF2D, EIF4ENIF1, ELAVL1, EMD, EP300, ERP29, EXOC6, EXOC6B, EXPH5, FAM170A, FAM53A, FAM53B, FAM53C, FAM76B, FAM91A1, FERMT1, FHIP1A, FHIP1B,
FHIP2A, FLNA, FRAT1, GAS6, GCC2, GCKR, GGA1, GGA2, GGA3, GNPTAB, GNPTG, GPIHBP1, GPN1, GPN3, GRIP1, GRIP2, GRIPAP1, GRPEL1, GRPEL2, GSK3B, HCLS1, HDAC3, HDAC6, HEATR3, HERC2,
HGS, HIKESHI, HOOK1, HOOK2, HOOK3, HSP90AA1, HSPA4, HSPA5, HSPA8, HSPA9, HSPB1, HYAL2, ICE1, IFI27, IFT22, IFT27, IGF2R, IL1B, IL33, IPO11, IPO13, IPO4, IPO5, IPO7, IPO8,
IPO9, IRGM, JAK2, JUP, KIF13A, KIF20B, KIF5A, KIF5B, KIF5C, KPNA1, KPNA2, KPNA3, KPNA4, KPNA5, KPNA6, KPNA7, KPNB1, LAMP2, LAPTM5, LCP1, LEP, LINC01134, LONP2, LRRC7, M6PR,
MAP1A, MAPK8IP3, MAVS, MDFIC, MDM2, MECP2, MLLT6, MLPH, MMP12, MON1A, MON1B, MON2, MPDZ, MTCH1, MTCH2, MVB12A, MVB12B, MYO6, MYRIP, NAGPA, NAPA, NAPB, NAPG, NBR1, NCOA4,
NDEL1, NEDD4, NETO1, NFKBIA, NGFR, NOTCH1, NPAP1, NPM1, NSF, NSG1, NUP107, NUP133, NUP153, NUP155, NUP160, NUP188, NUP214, NUP35, NUP42, NUP50, NUP54, NUP58, NUP62, NUP85, NUP88,
NUP93, NUP98, NUTF2, OAZ1, OAZ2, OAZ3, PAM16, PARK7, PCM1, PCNT, PDCD10, PDCD6, PEX1, PEX10, PEX12, PEX13, PEX14, PEX16, PEX19, PEX2, PEX26, PEX3, PEX39, PEX5, PEX5L,
PEX6, PEX7, PHB2, PICK1, PIK3C3, PIK3R1, PIK3R2, PIK3R4, PKD1, PLK3, POM121, POM121B, POM121C, POM121L2, PPP1R10, PRICKLE1, PRKCD, PRKD1, PRP4K, PRR5L, PTPN1, PTPN14, PTPN23, PTTG1IP, RAB11A,
RAB14, RAB17, RAB18, RAB19, RAB1A, RAB1B, RAB1C, RAB20, RAB21, RAB22A, RAB23, RAB24, RAB27B, RAB28, RAB29, RAB31, RAB32, RAB38, RAB3GAP2, RAB41, RAB43, RAB5A, RAB5B, RAB5C, RAB6A,
RAB6B, RAB6C, RAB6D, RAB7A, RAB8A, RAB8B, RABL2A, RABL2B, RABL3, RAMP1, RAMP2, RAMP3, RAN, RANBP17, RANBP2, RANBP3, RANBP3L, RANBP6, RANGAP1, RAPGEF3, RBM22, RFTN1, RGPD1, RGPD2, RGPD3,
RGPD4, RGPD5, RGPD6, RGPD8, RIC1, RILPL1, RILPL2, RIMS1, RIMS2, RIPOR1, ROMO1, RPAIN, RPGR, RPH3A, RPH3AL, RPL23, RTN2, RUFY3, SAMM50, SAR1A, SAR1B, SCARB2, SCFD1, SCFD2, SCG5,
SCRIB, SEC13, SEC23A, SEC23B, SEC23IP, SEC24A, SEC24B, SEC24C, SEC24D, SEC61A1, SEC61A2, SEC61B, SEC61G, SEC62, SEC63, SELENOS, SEPTIN8, SFN, SH3TC2, SIL1, SIRT6, SIRT7, SLU7, SMAD3, SMURF1,
SNAP23, SNAPIN, SNF8, SNUPN, SNX1, SNX10, SNX11, SNX13, SNX15, SNX16, SNX17, SNX2, SNX27, SNX3, SNX33, SNX5, SNX6, SNX8, SNX9, SORCS2, SORL1, SP100, SPAG17, SPRN, SQSTM1,
SRP14, SRP54, SRPRA, SSR1, SSR2, SSR3, SSR4, STAM, STAM2, STAT3, STK3, STK4, STRADA, STRADB, STX10, STX11, STX12, STX16, STX17, STX18, STX19, STX1A, STX1B, STX2, STX3,
STX4, STX5, STX6, STX7, STX8, STXBP1, STXBP2, STXBP3, SUFU, SUMO1, SYK, SYNDIG1, SYNRG, SYTL1, SYTL2, SYTL3, SYTL4, SYTL5, TARDBP, TBC1D13, TENM1, TERT, TGFB1, TGFBRAP1, TIMM17A,
TIMM17B, TIMM21, TIMM23, TIMM23B, TIMM44, TIMM50, TMCO6, TMED1, TMED10, TMED2, TMED3, TMED4, TMED5, TMED6, TMED7, TMED9, TNPO1, TNPO2, TNPO3, TOMM20, TOMM20L, TOMM22, TOMM34, TOMM40, TOMM40L,
TOMM7, TOMM70, TPR, TRAF3IP2, TRAM1, TRAM1L1, TRAM2, TRARG1, TRIM23, TRIM28, TRIM37, TSC2, TSG101, TSNARE1, TUBA1A, UBAP1, UBR5, UFM1, UHMK1, UNC93B1, USO1, USP9X, VAMP2, VIPAS39, VPS11,
VPS16, VPS18, VPS25, VPS26A, VPS26B, VPS26C, VPS28, VPS33A, VPS33B, VPS35, VPS36, VPS37A, VPS37B, VPS37C, VPS37D, VPS39, VPS41, VPS45, VPS4A, VPS53, VPS54, VPS8, VTI1A, VTI1B, WASH3P,
WDR11, WLS, XBP1, XPO1, XPO4, XPO5, XPO6, XPO7, XPOT, YWHAB, YWHAE, YWHAH, ZC3H12A, ZDHHC2, ZFAND1, ZFAND2B, ZFYVE16, ZIC1, ZPR1
